Organism: Dictyostelium discoideum
Source: Gene Ontology annotations
Aspect: molecular function
Evidence codes: IBA biological aspect of ancestor; IEA electronic annotation; ISS sequence or structural similarity

Genes annotated directly (1):
- kmo: enables, IEA; ISS; IBA

GO term: kynurenine 3-monooxygenase activity
Catalysis of the reaction: L-kynurenine + H+ + NADPH + O2 = 3-hydroxy-L-kynurenine + H2O + NADP+.
Identifier: GO:0004502
Synonyms: kynurenine 3-hydroxylase activity
Parent terms: is a oxidoreductase activity, acting on paired donors, with incorporation or reduction of molecular oxygen, NAD(P)H as one donor, and incorporation of one atom of oxygen
